# LUTEOLIN

Organism: Homo sapiens
Source: DGIdb

Targets (34):
- ALDH1A1 (aldehyde dehydrogenase 1 family member A1): DTC
- ALOX15 (arachidonate 15-lipoxygenase): DTC
- ALOX15B (arachidonate 15-lipoxygenase type B): DTC
- APEX1 (apurinic/apyrimidinic endodeoxyribonuclease 1): DTC
- BAZ2B (bromodomain adjacent to zinc finger domain 2B): DTC
- BLM (BLM RecQ like helicase): DTC
- CYBB (cytochrome b-245 beta chain): DTC
- CYP1A2 (cytochrome P450 family 1 subfamily A member 2): DTC
- CYP3A4 (cytochrome P450 family 3 subfamily A member 4): DTC
- EHMT2 (euchromatic histone lysine methyltransferase 2): DTC
- FEN1 (flap structure-specific endonuclease 1): DTC
- GAA (alpha glucosidase): DTC
- GPR35 (G protein-coupled receptor 35): DTC
- HPGD (15-hydroxyprostaglandin dehydrogenase): DTC
- HSD17B10 (hydroxysteroid 17-beta dehydrogenase 10): DTC
- KDM4A (lysine demethylase 4A): DTC
- KDM4E (lysine demethylase 4E): DTC
- MAPT (microtubule associated protein tau): DTC
- NFKB1 (nuclear factor kappa B subunit 1): DTC
- NFKB2 (nuclear factor kappa B subunit 2): DTC
- POLB (DNA polymerase beta): DTC
- POLH (DNA polymerase eta): DTC
- POLI (DNA polymerase iota): DTC
- POLK (DNA polymerase kappa): DTC
- RAPGEF3 (Rap guanine nucleotide exchange factor 3): DTC
- RECQL (RecQ like helicase): DTC
- RELA (RELA proto-oncogene, NF-kB subunit): DTC
- SMN1 (survival of motor neuron 1, telomeric): DTC
- SMN2 (survival of motor neuron 2, centromeric): DTC
- TAS2R14 (taste 2 receptor member 14): agonist; GuideToPharmacology
- TAS2R39 (taste 2 receptor member 39): agonist; GuideToPharmacology
- TNFRSF10B (TNF receptor superfamily member 10b): DTC
- TYR (tyrosinase): DTC
- WRN (WRN RecQ like helicase): DTC
